developmental and epileptic encephalopathy 85
Saccharomyces cerevisiae S288C, Alliance of Genome Resources disease annotations

A developmental and epileptic encephalopathy characterized by onset of severe refractory seizures in the first year of life, global developmental delay with impaired intellectual development and poor or absent speech, and dysmorphic facial features that has material basis in heterozygous mutation in the SMC1A gene on chromosome Xp11.

Identifier: DOID:0070380
Synonyms: DEE85; developmental and epileptic encephalopathy-85 with or without midline brain defects; early infantile epileptic encephalopathy 85; early infantile epileptic encephalopathy 85, with or without midline brain defects; EIEE85
Parent terms: is a early infantile epileptic encephalopathy; is a X-linked dominant disease; is a developmental and epileptic encephalopathy
Evidence codes: IEA electronic annotation

Associated genes (1):
- SMC1 (cohesin subunit SMC1): implicated via orthology, IEA based on SMC1A (Hsa)
